hair follicle
Rattus norvegicus, TISSUES (Jensen lab), knowledge channel; confidence from 1 to 5

The tubular epithelial sheath that surrounds the lower part of the hair shaft and encloses at the bottom a vascular papilla supplying the growing basal part of the hair with nourishment.

Identifier: BTO:0000554
Parent terms: is a epidermal cell
Aspect: BrendaTissueOBO

Genes annotated directly (1):
- Ccn4 (cellular communication network factor 4): confidence 4, UniProtKB-RC
